# BRCA2-MAGE-D1 complex

Organism: Sus scrofa
Source: Gene Ontology annotations
Aspect: cellular component
Evidence codes: IEA electronic annotation

A heterodimeric protein complex formed of BRCA2 and MAGE-D1; may mediate the synergistic activities of the two proteins in regulating cell growth.

Genes annotated directly (1):
- BRCA2 (BRCA2 DNA repair associated): part of, IEA

Identifier: GO:0033593
Parent terms: is a intracellular protein-containing complex
